microRNA set: endosome to lysosome transport
Species: Homo sapiens
Database: miEAA, miRPathDB GO Biological process mature

microRNAs (8):
hsa-miR-93-5p, hsa-miR-3683, hsa-miR-181d-5p, hsa-miR-9-5p, hsa-miR-181c-5p, hsa-miR-181b-5p, hsa-miR-181a-5p, hsa-miR-152-3p
